QUISQUALIC ACID
Homo sapiens, DGIdb

Targets (4):
- EHMT2 (euchromatic histone lysine methyltransferase 2): DTC
- KDM4A (lysine demethylase 4A): DTC
- KDM4E (lysine demethylase 4E): DTC
- SLC7A11 (solute carrier family 7 member 11): inhibitor; GuideToPharmacology
